# GO0004860 protein kinase inhibitor activity

Organism: Homo sapiens
Source: miEAA, miRWalk GO mature

microRNAs (48):
hsa-miR-192-5p, hsa-miR-203a-3p, hsa-miR-106b-5p, hsa-let-7b-5p, hsa-miR-346, hsa-miR-103a-3p, hsa-miR-423-3p, hsa-miR-26b-5p, hsa-miR-550a-5p, hsa-miR-1229-3p, hsa-miR-130b-3p, hsa-miR-98-5p, hsa-miR-186-5p, hsa-miR-335-5p, hsa-miR-615-3p, hsa-miR-1297, hsa-miR-877-3p, hsa-miR-145-5p, hsa-miR-125b-5p, hsa-let-7i-5p, hsa-miR-196a-5p, hsa-miR-19b-3p, hsa-miR-99a-5p, hsa-miR-30b-5p, hsa-miR-320a-3p,
hsa-miR-197-3p, hsa-miR-24-3p, hsa-miR-16-5p, hsa-miR-122-5p, hsa-miR-93-3p, hsa-miR-100-5p, hsa-miR-183-5p, hsa-miR-124-3p, hsa-miR-18a-3p, hsa-miR-19a-3p, hsa-miR-331-3p, hsa-miR-193b-3p, hsa-miR-30a-5p, hsa-miR-106b-3p, hsa-miR-215-5p, hsa-miR-155-5p, hsa-miR-511-5p, hsa-miR-21-5p, hsa-miR-31-5p, hsa-miR-378a-3p, hsa-miR-30c-5p, hsa-miR-149-5p, hsa-miR-191-3p
